Organism: Homo sapiens
Source: miEAA, GO Annotations indirect mature

microRNAs (137):
hsa-miR-4694-3p, hsa-miR-6825-5p, hsa-miR-4295, hsa-miR-194-5p, hsa-miR-939-5p, hsa-miR-6504-3p, hsa-miR-3973, hsa-miR-656-5p, hsa-miR-548aj-5p, hsa-miR-4287, hsa-miR-320e, hsa-miR-1264, hsa-miR-3666, hsa-miR-6807-3p, hsa-miR-4499, hsa-miR-301b-3p, hsa-miR-4700-5p, hsa-miR-3150a-3p, hsa-miR-301a-3p, hsa-miR-8089, hsa-miR-4693-3p, hsa-miR-944, hsa-miR-545-3p, hsa-miR-141-5p, hsa-miR-153-3p,
hsa-miR-26b-5p, hsa-miR-520g-3p, hsa-miR-148a-3p, hsa-miR-548x-5p, hsa-miR-8085, hsa-miR-19b-3p, hsa-miR-6890-3p, hsa-miR-3943, hsa-miR-4795-5p, hsa-miR-130a-3p, hsa-miR-140-5p, hsa-miR-217-5p, hsa-miR-6852-3p, hsa-miR-202-5p, hsa-miR-3662, hsa-miR-4699-3p, hsa-miR-148b-3p, hsa-miR-92a-3p, hsa-miR-188-5p, hsa-miR-130b-3p, hsa-miR-548g-5p, hsa-miR-4436b-5p, hsa-miR-379-3p, hsa-miR-654-3p, hsa-miR-4762-3p,
hsa-miR-4667-5p, hsa-miR-151a-3p, hsa-miR-6831-5p, hsa-miR-4704-3p, hsa-miR-6509-3p, hsa-miR-92b-3p, hsa-miR-6731-5p, hsa-miR-4276, hsa-miR-3919, hsa-miR-448, hsa-miR-125b-5p, hsa-miR-7702, hsa-miR-431-5p, hsa-miR-3175, hsa-miR-4723-3p, hsa-miR-4773, hsa-miR-7-5p, hsa-miR-1225-3p, hsa-miR-4650-3p, hsa-miR-186-3p, hsa-miR-3192-3p, hsa-miR-21-5p, hsa-miR-377-3p, hsa-miR-6763-5p, hsa-miR-5010-3p,
hsa-miR-1468-3p, hsa-miR-4731-5p, hsa-miR-32-5p, hsa-miR-6866-3p, hsa-miR-4463, hsa-miR-520h, hsa-miR-149-5p, hsa-miR-411-3p, hsa-miR-328-5p, hsa-miR-4756-3p, hsa-miR-152-3p, hsa-miR-548c-3p, hsa-miR-125a-3p, hsa-miR-1298-5p, hsa-miR-6769b-3p, hsa-miR-6777-3p, hsa-miR-4761-5p, hsa-miR-4330, hsa-miR-3185, hsa-miR-4480, hsa-miR-19a-3p, hsa-miR-4685-3p, hsa-miR-561-3p, hsa-miR-3927-3p, hsa-miR-3124-3p,
hsa-miR-6867-3p, hsa-miR-6795-3p, hsa-miR-132-3p, hsa-miR-6734-3p, hsa-miR-335-5p, hsa-miR-154-5p, hsa-miR-4776-3p, hsa-miR-6077, hsa-miR-3934-5p, hsa-miR-651-3p, hsa-miR-1343-5p, hsa-miR-3183, hsa-miR-20a-3p, hsa-miR-192-3p, hsa-miR-34a-5p, hsa-miR-548p, hsa-miR-3909, hsa-miR-2113, hsa-miR-5088-3p, hsa-miR-6885-5p, hsa-miR-4469, hsa-miR-212-3p, hsa-miR-30a-5p, hsa-miR-2681-5p, hsa-miR-7111-3p,
hsa-miR-513b-5p, hsa-miR-454-3p, hsa-miR-3646, hsa-miR-548aw, hsa-miR-6826-3p, hsa-miR-337-3p, hsa-miR-124-3p, hsa-miR-764, hsa-miR-4313, hsa-miR-548f-5p, hsa-miR-4787-5p, hsa-miR-7113-3p

microRNA set: regulation of circadian sleep/wake cycle, sleep (GO:0045187)
